Set: iron-sulfur cluster assembly (GO:0016226)
Species: Saccharomyces cerevisiae
Database: YeastEnrichr library GO Biological Process 2018
Set type: genes annotated to a Gene Ontology biological process

Genes (23):
- ACP1 (acyl carrier protein)
- ATM1 (ATP-binding cassette Fe/S cluster precursor transporter ATM1)
- BOL1 (Bol1p)
- CFD1 (iron-sulfur cluster assembly protein CFD1)
- CIA1 (iron-sulfur cluster assembly protein CIA1)
- CIA2 (iron-sulfur cluster assembly protein CIA2)
- DRE2 (electron carrier DRE2)
- GRX5 (monothiol glutaredoxin GRX5)
- IBA57 (Iba57p)
- ISA1 (Fe-binding Fe/S cluster assembly protein ISA1)
- ISA2 (Isa2p)
- ISD11 (Isd11p)
- ISU1 (iron-binding protein ISU1)
- ISU2 (putative iron-binding protein ISU2)
- JAC1 (J-type chaperone JAC1)
- NAR1 (iron-sulfur cluster assembly protein NAR1)
- NBP35 (Fe-S cluster-binding ATPase)
- NFS1 (cysteine desulfurase)
- NFU1 (Nfu1p)
- SSQ1 (Hsp70 family ATPase SSQ1)
- TAH18 (NAPDH-dependent diflavin reductase)
- YAH1 (adrenodoxin)
- YFH1 (ferroxidase)
